Organism: Homo sapiens
Source: miEAA, miRTarBase mature

microRNAs (16):
hsa-miR-500a-5p hsa-miR-3919 hsa-miR-124-3p hsa-miR-525-5p hsa-miR-146a-5p hsa-miR-3180-5p hsa-miR-605-5p hsa-miR-146b-5p hsa-let-7a-5p hsa-miR-3925-5p hsa-miR-155-5p hsa-miR-501-5p hsa-miR-7153-5p hsa-let-7e-5p hsa-miR-520a-5p hsa-let-7b-5p

microRNA set: GPM6B
